Human adenovirus 54 13.6 kDa protein
Homo sapiens, Enrichr library Virus-Host PPI P-HIPSTer 2020

Set type: human proteins that interact, or are predicted to interact, with a virus or viral protein
Resource: http://phipster.org/

Genes (22):
- APP (amyloid beta precursor protein)
- B2M (beta-2-microglobulin)
- CD8A (CD8 subunit alpha)
- CSNK2A1 (casein kinase 2 alpha 1)
- CTNNB1 (catenin beta 1)
- EGFR (epidermal growth factor receptor)
- ELAVL1 (ELAV like RNA binding protein 1)
- ESR1 (estrogen receptor 1)
- FN1 (fibronectin 1)
- GRB2 (growth factor receptor bound protein 2)
- LARP7 (La ribonucleoprotein 7, transcriptional regulator)
- NPM1 (nucleophosmin 1)
- PFAS (phosphoribosylformylglycinamidine synthase)
- SQSTM1 (sequestosome 1)
- SRC (SRC proto-oncogene, non-receptor tyrosine kinase)
- SREK1 (splicing regulatory glutamic acid and lysine rich protein 1)
- STAT1 (signal transducer and activator of transcription 1)
- STAT3 (signal transducer and activator of transcription 3)
- SUMO1 (small ubiquitin like modifier 1)
- SUMO2 (small ubiquitin like modifier 2)
- TP53 (tumor protein p53)
- TRIM28 (tripartite motif containing 28)
